Swi5-Sfr1 complex
Homo sapiens, Gene Ontology annotations

A conserved DNA recombinase mediator complex that contains two Swi5 monomers and one Sfr1 monomer in Schizosaccharomyces, or orthologs thereof (e.g. Sae3p and Mei5p in Saccharomyces).

Identifier: GO:0032798
Synonyms: Sae3-Mei5 complex
Parent terms: is a DNA recombinase mediator complex; is a nuclear protein-containing complex; part of nuclear chromosome; part of chromatin
Aspect: cellular component
Evidence codes: IBA biological aspect of ancestor; IDA direct assay; IEA electronic annotation; IPI physical interaction

Genes annotated directly (2):
- SFR1 (SWI5 dependent homologous recombination repair protein 1): part of, IDA PMID:21252223; IPI PMID:21252223; IEA; IBA
- SWI5 (SWI5 homologous recombination repair protein): part of, IDA PMID:21252223; IPI PMID:21252223; IBA; IEA
